Organism: Homo sapiens
Source: Enrichr library Rare Diseases AutoRIF ARCHS4 Predictions
Set type: genes associated with a disease
Resource: https://amp.pharm.mssm.edu/geneshot/

Genes (200):
GEMIN4, HNRNPK, PGAM1, MSH2, CSE1L, RFWD3, PTBP1, PDCD11, STRAP, MAD2L2, DDB1, RAN, PPM1G, CXADR, PTGES3, HEATR1, GCN1, PYCR1, PIP5K1A, PPP2CA, CCT8, ATP5F1B, EIF4A3, PPRC1, CEBPG,
SEPHS1, SRSF1, SPAG5, YARS1, STIP1, SUPT16H, PPP2R1A, TNPO3, MTHFD2, PES1, GTF3C1, EIF4A1, NCAPD2, HNRNPU, FASTKD4, CAPRIN1, BZW1, CCT6A, GARS1, PRPF8, G3BP1, TENT5B, EIF3B, LMNB2, ASNS,
SERBP1, SMPD4, CDC25A, DUS4L, CCT4, ESPL1, XPO5, PARP1, XPOT, NSUN2, CCT5, XPO1, TARS1, RBM12, MAPK6, GPR176, SLC3A2, EIF4H, DHX37, MDN1, EIF3A, NOP14, MCM3, FDFT1, GJA1,
PHC1, SSRP1, PRKDC, NDC1, CHAC1, CCT2, NUDT21, NOLC1, CCT7, LMNB1, RCC1, FANCI, RP11-1074O12.1, PA2G4, TICRR, EIF4G2, URB2, PRMT5, SLC7A1, LARS1, YWHAQ, HNRNPR, SAFB, AARS1, WDR5,
ZNF770, DHX15, HNRNPC, CCT3, SNRPN, SYNCRIP, GART, SLC7A3, TMED2, NARS1, HNRNPA2B1, NUP188, HSPD1, NPM1, NUP205, MCM7, VRTN, TSR1, ETF1, IARS1, KPNB1, INCENP, SHMT2, FAM220CP, IPO5,
RCC2, CANX, NONO, TUBB, WDR43, RRP1B, CDC6, NOC2L, SLC1A5, SF3B3, MCM2, ZSCAN10, CNOT1, ACTG1, SARS1, AADACL2, BUB1B, DDX21, VARS1, SLC38A2, NEMP1, XRCC5, CD24, TRAP1, NAA50,
CTPS1, PSMD2, PHGDH, FARSB, IMPDH2, NUP153, USP44, NAT10, ABCE1, ARHGAP11A, SRSF2, HSPA9, ACLY, LRPPRC, G3BP2, HSPA8, PRMT1, IPO7, SLC16A1, MYBBP1A, UTP20, PFAS, HNRNPF, GAPDH, DHX9,
FKBP4, MCM4, UBE2SP2, NLE1, NLN, PSAT1, NCAPG2, UBA2, EPRS1, HMGN1, VCP, TRIM28, ASCC3, PAICS, EEF2, HASPIN, XRCC6, BPIFC, HSP90AB1, SLC38A1, AZIN1, ILF3, ENO1, EIF4G1, TOPBP1

Gene set: Temporomandibular ankylosis
